Organism: Homo sapiens
Source: GTRD 20.06 (part 9 of 11)
Method: at least one ChIP-seq meta-cluster of the factor in the promoter, -1000 to +100 bp from the transcription start site

Bound genes, continued:
SRGAP2C OAZ2 NIPA2 HSPB2-C11orf52 ZNF473 ENSG00000216624 AC073539.3 ZNF154 NOS2 MIR4672 ENSG00000259650 AC120053.1 EPHB1 ENSG00000256514 AC020658.2 NGF-AS1 RNA5SP407 FHAD1 INTS13 PEX12 AL035691.1 EVI2A REN ENSG00000225478 MIR548I2
SRP14-DT ZNF385D SPICP4 CTXN1 ARHGAP45 AC244093.3 ENSG00000225282 ENSG00000218682 LAMB4 RPS15AP26 ENSG00000280351 ENSG00000141858 SNRPGP16 ABCD1 ENSG00000231747 BDH2 ENSG00000274430 MCEE GUCD1 LINC01140 NT5DC4 ENSG00000264943 AL008635.1 VCPKMT AL353708.1
AC234917.1 CBLB AMOTL2 EFNA3 C1orf35 ENSG00000279608 CCL28 KLHL35 KRT18P6 MPND ENSG00000240992 DENND1A CRYBB1 CRPP1 ENSG00000239552 LNPK GOLGA4 STX12 HM13-AS1 MIR4799 LINC00620 ENSG00000234872 ENSG00000257065 ENSG00000279466 MIMT1
ENSG00000214301 ENSG00000228938 FLNC RBM27 GPR37 SNORD26 TMEM9 ENSG00000254791 PSKH1 TSSK2 NUDT3 AC007390.2 PCSK4 SPACA7 ZNF892 AC134312.3 LOC107987282 FAM227A RIMS3 AC016405.2 ZC3H6 CCDC86P2 SLC25A17 SNORD1B ENSG00000283269
DYNC2H1 FP325330.3 ITGA6 AC087741.2 HOMER1 AC104135.1 ENSG00000242849 LINC01703 POGLUT1 RNU6-722P RAB4A SNORA13 TSC22D4 ENSG00000228330 ENSG00000270729 LIFR-AS1 CCNG1 AL389889.1 DNAJC5G SLC35A4 ENSG00000274748 EXOSC6 LINC01142 MIR5707 ENSG00000241030
CACNG7 LINC02882 FES AC022558.1 ASH1L-AS1 ENSG00000279673 FNDC3B ANKRD17-DT ANKRD7 MBOAT1 ENSG00000268790 ENSG00000253617 PPP1R3G PCNT BEND6 ENSG00000254607 AC023908.1 ATP6V0D1-DT ATP5MGP3 GPC1 AKR7A2 AL356441.1 FBXW8 AP000290.1 TGIF2
LOC105371712 SBDS ENSG00000248375 CEL ENSG00000235415 ZNF460-AS1 TMEM140 RNF186-AS1 LOC105372430 MT-TQ LOC105375297 LOC124902013 MARCKSL1 TTC19 AL513477.2 RPL5P6 TIMCC UBXN10-AS1 P2RY6 ENSG00000279019 IGHVII-22-1 HOXB13 ANKRD55-AS1 NOMO1 AC233309.1
RNU6ATAC24P BBS7-DT RN7SL803P UBN2 ANK3 PRMT6 DUBR MIR6813 ABCC9 HK2 SREK1IP1 ENSG00000234274 ENSG00000274121 CDHR1 PPP2R2A LOC101928893 WNT5A AC244250.1 POLE4 C5orf34 PIN1-DT AC131934.1 TIMD4 TADA2B MAPK3
SEZ6L AC020922.4 KATNIP MIR3178 REM2 GPR199P TOMM40 ENSG00000230789 IRF2 ENSG00000270893 ATRN ANP32B ENSG00000231369 AC069079.1 SNORA44 MIR574 CISD1 TACR1 ENSG00000182057 SYS1-DBNDD2 AL158825.2 AC009108.3 AC015813.4 FEZF1-AS1 TTF1
HOXA10-AS ATP6V0B ARK2N RNU6-1124P GCNA ZNF544 DCLRE1B ENSG00000279166 TUBB4BP5 RNU6-1309P NMNAT3 CNPY4 FAM43B MIR548AQ ALDH7A1 PPP2CA CDK2AP2 MYLK4 AC022007.1 CCAR2 MRC1 KIRREL2 ENSG00000212127 ENSG00000237940 XPO4
SLC30A9 ENSG00000246982 ENSG00000283366 AC112211.1 AQP1 PVT1 LINC00189 SLC22A14 MORF4L2 ENSG00000267736 UBAC2 SUPT20H RPL27P6 ENPP6 ZBTB8B ENSG00000262492 LOC101929718 ACTL10 INAFM1 PNPLA7 ROCK1 HNRNPA1P21 GCNT2P1 TCEAL7 AC005962.1
DMRTA1 ENSG00000264350 DCT NRM TIAF1 ENSG00000266445 HNRNPH3 CATSPERT AL136376.1 ENSG00000275372 AL034374.1 CYSLTR2 AC009133.2 LOC124905716 COX11 NDUFS2 AC011995.1 RABEP2 RNU6-678P RNU6-1278P LINC02242 AC011473.3 CADM4 DUSP23 AP001596.1
KRTAP10-3 ZNF280C ZNF767P BASP1 LOC124902479 KNOP1 C15orf62 LOC100506474 CT66 TAB2 ENSG00000279592 AC092813.1 ENSG00000115239 ACTN2 CHD1 AASS TMEM44 ENSG00000258744 MAP3K7CL UBAC1 GABRG3-AS1 HDHD5-AS1 SNORA3A ENSG00000280326 TEX53
LINC01805 CD99 MST1 LINC02790 TMEM70 ZNF708 ENSG00000281760 RNF144A S100A12 AL139193.1 NSMCE3 RPLP0P2 ENSG00000179277 AC087521.4 ENSG00000224224 ATP1B1 ROMO1 ENSG00000255465 H2AC10P AC108462.1 TSNARE1 IGSF6 ENSG00000236035 FAM111A AC093010.2
WNK2 AC091962.1 TAF2 SCEL SLC30A6-DT GFER AC136475.8 LINC02122 ENSG00000230865 CIRBP-AS1 FAM9C ELOVL6 AC087286.1 SNX9 AC006027.1 AC004461.2 DHFR ENSG00000279472 CD1B HCAR2 AC008663.3 TTLL8 RNU6-972P DCDC2B AL590302.1
XXYLT1 LOC102724849 MIR185 SNORD12 BACE1-AS CALHM6 ARL14EP RAD51B WDR26 ATP2B3 ZMYM5 AC103702.1 PLEKHA1 ELMO3 ENSG00000273860 LOC124900291 GNB4 LINC01767 SNORD15A ENSG00000279344 ENSG00000279049 MYO18A TMEM202 ENSG00000257905 TNNC1
PARG TMEM79 PAICS ACTB ENSG00000214669 EXOSC8 VPS26A MARCHF9 ENSG00000247735 DPP7 H2BC18 CLPTM1 AC117386.1 BTBD18 AC100778.1 FLT4 ENSG00000259655 CHM ZBTB20 CDH1 ENSG00000241035 ZNF3 CLEC20A HSPA5-DT TMED7-TICAM2
STEAP2-AS1 SBDSP1 GMDS RNU6-107P AL592464.2 MTMR3 AUNIP LINC02205 ATP6AP1 RN7SL589P RNU6-108P TMEM100 CES1 AP001880.2 GNAI2 SNORD116-16 STAM NOL11 RNU4-39P SUDS3 RNASEK AL133268.3 CD69 AKAP7 ENSG00000245958
TSKU COX10-DT ZBTB40 LINC01779 AC020719.1 LOC101927692 BCRP8 SLC35B2 AP000697.1 SPATA8-AS1 AC092111.1 CCR1 CHIA LOC124905266 RBM22 UTP18 FBXO36 SMAGP TM4SF1 SNORA8 ACOT11 ANKRD53 ENSG00000215905 LRRC40 AC008662.1
ENSG00000280357 ENSG00000235166 ENSG00000236858 AL358176.4 ESYT3 LRRC51 MIR548D2 ANAPC16 CROCC ENSG00000265008 ALOX5AP ENSG00000234898 MED23 AC068580.1 ENSG00000215864 ING5 CCDC22 RPS13P2 SH3BP4 SSU72-AS1 ENSG00000254070 TRIM24 PSMD9 ENSG00000283635 PDYN-AS1
KMT2E NUMA1 IL34 ENSG00000253182 PIGL LINC00680 CTNNA1-AS1 LCA5 ENSG00000225205 ZNF570 CNP COCH ENSG00000259205 CHST14 CREBBP ZNF354C ENSG00000279431 BIRC5 AL359694.2 TBC1D13 AC104472.1 RPE65 RN7SL846P UNC119 SYS1
HOGA1 UFD1-AS1 NFXL1 FXYD6-FXYD2 AL161747.2 ENSG00000279683 MIR4666B AC090617.2 AC091979.1 RTRAF MCC SC5D ENSG00000228829 MUC5AC HOOK3 POU2F1 RNU4-24P STYX NARF-AS2 ARHGEF2 NANP TIAM1 CROT ENSG00000280062 MIR4304
CPNE4 RNU6-1248P RNA5SP109 ZNRF1 MC5R CDH24 ZBTB33 GOLGA2 ENSG00000282852 SIRPG ENSG00000260908 LINC01449 TRIM52 OSBPL10-AS1 ENSG00000261617 ENSG00000279835 AC006511.4 ENG ENSG00000260874 AMOT SHCBP1 RNF20 MMP11 AKAP8 KANSL1-AS1
ENSG00000226032 PPP1CB DCXR SNORD22 SPART TTC1 LINC01500 HOXA10 CDK5RAP1 RN7SL401P AL138963.4 HDHD3 ENSG00000255309 AC022973.4 ENSG00000233292 PNPLA2 SPRED2 SNX30-DT ENSG00000277708 AL162311.3 ENSG00000283479 NECAP2 SF3A2 BMS1P4-AGAP5 AC125603.1
CALHM4 MT-TP INTS6L HSP90B2P ENSG00000250339 AC133634.1 ZNF300 ENSG00000248114 HDAC6 PTOV1-AS1 SHB SYNGR2 LINC02055 ENSG00000251203 CCND3 LINC02324 RN7SL596P ENSG00000237234 LOC101927661 MACC1-OT1 AC005759.1 MTUS2 ENSG00000243705 ANGPTL5 LINC01104
ZCCHC9 CD99L2 CC2D1B ENSG00000272663 IL1R2 ENSG00000237642 OAS2 SHE SLC27A2 AC018742.1 SNTB2 TBC1D10C AL031733.2 NPR1 RNU1-136P RPL34P4 NXPH1 PRODH2 ENSG00000237663 CBLN2 THUMPD3-AS1 ENSG00000271181 ENSG00000280020 RAB30-DT FCER1G
ENSG00000177418 ENSG00000279539 ENSG00000261242 LINC03234 IFNE IRF2BPL SCN2A CHCHD4P5 ZNF474-AS1 PHF23 FBXL9P EFEMP2 ENSG00000223968 ENSG00000250727 SNCAIP DPP4 RNU6-86P ERBB2 RNA5SP470 CCDC186 LINC02139 AC009097.4 DHRS4L2 HIGD1A SYNJ1
MIR539 ZKSCAN1 SKAP1 CCDC12 METTL14-DT ENSG00000261071 KRT8P7 AC019254.2 C1QBP ENSG00000233902 PPP6R2 TSNAX-DISC1 CD300A SLC30A10 ENSG00000171570 PORCN PRMT8 ANKRD20A5P AC100793.2 RNF166 RN7SL447P OR7E14P AC005726.3 PFN4 ENSG00000235237
PTPRZ1 CLEC3B EVA1B TAF12 APOA5 TMEM135 GALNT16 GLIPR2 ENSG00000258657 RUBCNL SERAC1 ENSG00000280186 AL359915.1 AC027348.1 IARS1 ELOC AC026355.2 ZIC1 PPIAP93 ENSG00000280299 ENSG00000255442 SNORD96A LRRK2 ZNF12 FGF9
FAM110A AC005776.2 UBA2 ENSG00000260249 ENSG00000270830 ENSG00000280260 TSPEAR-AS1 RFT1 OTOR RPL26P19 HNRNPK PKN2 LRCH1 PLPP2 AC104389.5 RHBDD1 LOC124903098 RASSF1-AS1 TXLNA ENSG00000236065 ENSG00000205414 GART ENSG00000167807 RPL21P85 ANGEL1
ENSG00000235438 IFT27 ENSG00000230690 SPATA4 N4BP2 ENSG00000262097 AL080251.1 ENSG00000204685 RPL7AP8 NEK7 LRRC9 ENSG00000156273 DLX1 CERT1 SNHG19 HMGN3-AS1 LINC00989 SARAF MIR32 OXA1L-DT ENSG00000276673 GPR4 LTN1 AC009139.2 PPFIA2-AS1
GIMAP7 ENSG00000239719 MCRS1 GATA6-AS1 SMG7 ENSG00000255641 PCYT1A CMTR1 HSPB7 RUNDC3B PCDHGB7 LUZP2 CLK1 PEX2 ENSG00000228432 ENSG00000259059 IL7R MT-TS1 BAG4 TAF1 SKIC8 MCRIP1 ANKRD42-DT C1GALT1C1 AL158835.2
STPG4 MIR602 TEKT1 NQO1-AS1 FAM135A MIR6089 RNA5SP257 CEACAM21 ENSG00000234509 ALDH9A1 SNORD115-24 OPHN1 ENSG00000229723 AC008972.1 AC018616.1 LOC101929494 RIT2 LINC03062 ASPH RSRP1 ZFYVE16 MIR4746 PSMC6P2 NAXD PPARGC1B
PLP2 RN7SL815P AC145124.1 ENSG00000199218 SCGB2B2 ENSG00000249773 ENSG00000259060 LYPLAL1 AC107926.1 AC091053.2 RCAN3 ACAN RN7SL165P CSF1R LINC00658 AC018653.3 TPCN1 LINC01503 ENSG00000262801 PLOD2 AL021878.2 RILP IGFBP4 TRAV33 AL139350.1
CCDC192 ENSG00000282980 AC145285.2 PRSS53 TRIM14 MTARC1 LGALS8 ENSG00000283602 ENSG00000182722 GLCE SNX33 AL158071.5 C11orf97 ENSG00000255174 ARHGEF26-AS1 MYH13 TRBV5-4 AC001226.1 ENSG00000270275 PIP4P2 CCDC85A AC073486.1 CKMT2 AP3M1 PRDM8
AC068724.1 LINC01347 RN7SL225P C14orf39 TOM1L1 AC132872.1 ENSG00000253801 CPXCR1 ABCC4 DCTN1-AS1 POMGNT1 AC018410.2 KAT6B NOS3 FHL1P1 AC002563.1 COX8A IFI35 UQCC1 MOSMO LOC124900193 RNA5SP382 SRI ENSG00000279513 CEP164
TMPRSS7 ZKSCAN7P1 PEX16 RPS9 LOC100129923 GPR166P SNHG29 PCM1 JAZF1 ENSG00000280422 LOC124900382 TIMM29 RAB7B RN7SL403P GPR32 LINC01870 PLG PIP4K2B MICOS10-DT ZNF123P SYBU RN7SL178P C9orf72 RASGEF1C LYSMD3
AC233992.1 AC092687.2 FPGT ENSG00000205056 ARF1 MFAP4 ENSG00000283408 AC010273.2 ZNF345 CNOT10-AS1 MIR5694 DAZAP2 Z94721.1 COL3A1 BNIP3P26 RAC1P9 NMU ENSG00000254363 RNA5SP33 MED28 APCDD1 RPP30 SLC39A10 CCDC24 CAPZB
ENSG00000280711 ENSG00000223813 SLC20A2 RN7SKP92 DHX32 CRYBG2 CYGB PSMG3-AS1 RNASE9 AC004156.1 AL024497.1 GTF2H2C FCAR AL670729.2 SNORA15 ULK3 SPNS1 AL023284.4 RSAD2 SDHAF1 ENSG00000258952 MMAB ENSG00000228543 TDRD3 PPT2
AC004257.1 ITGAEP1 L1CAM-AS1 CDCA3 HTR1A ENSG00000269388 COX7A2 SH3TC1 TRAK1 ENSG00000270587 SLC52A1 AL136295.7 RPL26P29 LRRC37A11P ENSG00000270422 RN7SKP11 SLC16A1P1 PRSS12 ENSG00000264187 RNF43 GABRQ MIR199A2 ILK UNC13A TMEM181
RNU6-647P H2BC11 AC097375.1 CARD16 AC092608.1 TPMT CH25H MUCL3 ENSG00000273734 MIR3180-4 ENSG00000256581 Z82244.1 RRAD ATP5PB ENSG00000279040 RNU6-1258P RNU6-1237P AC136777.1 LILRP2 SLMAP ENSG00000238029 RN7SL88P GAPDHP55 SRSF11 AC097504.2
ENSG00000227946 LINC01569 COPS8-DT LINC00869 ZNF451 ZNF536 ENSG00000272888 ENSG00000253079 FRMD4B LINC03009 ELFN1-AS1 PCP4 HIKESHIP2 TRAM1L1 TAS1R1 RSPRY1 AC002480.2 AC114271.1 STAG3L3 ENSG00000282836 ZNF579 AP001042.2 CPB1 AC098934.4 DYNC2LI1
ATXN10 DTX3L TLE7 RPS20P33 MAN2B1 CATSPERE ENSG00000259923 ENSG00000248861 ANKHD1-EIF4EBP3 IL17RE KRAS RNF103 BEGAIN MAPK8IP1 RPS10-NUDT3 USP42 PKIA RNU6-215P ENSG00000228665 RAVER2 ENSG00000227508 ANKRD13C RN7SL307P HVCN1 PLEKHG7
RNF41 AL049775.2 ENSG00000283623 AL442128.2 ENSG00000250863 LUC7L2 ENSG00000280216 RN7SL402P RPL10P17 CDR2-DT PHOX2B XRCC1 ENSG00000279649 ADSS1 IGHV3-71 BICRA MTND2P11 UBE2C KLHL29 MIR4458HG PXYLP1 ENSG00000258111 FMNL1-AS1 UBE3D DDX46
SLC38A11 LOC124904242 PRDM6 KLHDC8B SYCP2L TREM1 ABI3 FOXC2 ZYG11B CANT1 RNU4-18P CFAP45 NUBP2 LAGE3 PAAF1 AL160290.1 TNKS2-DT NET1 PPIAP63 AC134312.4 RPS25 RNY1P15 REC114 DDX17 MIR625
SLC20A1 FCF1P9 ENSG00000237276 KMT5A ENSG00000249721 FBXO30 CTBP1-AS AL359555.1 RNU6-777P ENSG00000257953 ENSG00000227215 ENSG00000241723 AC006033.2 ENSG00000242262 ENSG00000271335 HIGD2A SELENOP ENSG00000228293 HHAT LINC02286 ANO8 UBL7 LURAP1 BHLHE22-AS1 C6orf62
KCND3-IT1 TRMT112 SNORD116-7 LL0XNC01-250H12.3 LINC02851 ENSG00000226004 ENSG00000231976 BTN3A1 LOC124900356 ENSG00000226905 ZKSCAN5 AC021491.1 XAF1 RPS25P3 TRBV26 SPRY3 TBCCD1 LPAR1 LYPLAL1-DT SNORA71E CDX1 RNU6-193P GAS2L1 SIN3B KHDC4
KARS1 APBB1 SENP7 TNFAIP3 MAST3 ENSG00000261439 AC068112.1 FAM181B CA12 AC091979.2 ENSG00000223403 RNU6-519P KRT5 GPX2 PPFIA1 RN7SL558P ADAMTS3 ENSG00000272779 MRPS30-DT KCTD6 ODF2L LOC124904975 POLR2J4 IGLVIV-53 AP000777.1
SLC41A1 LINC01574 GIPC2 ENSG00000226394 FAF1 SEMA7A ENSG00000225422 PLD6 MARCHF4 ENSG00000261208 ENSG00000226863 ZNF586 EZHIP LDLRAP1 ENSG00000154874 RNU6-394P RPS26P27 TRAJ44 DPF1 AC007383.3 ENSG00000196741 ENSG00000279221 MGAT4B CD40 LINC03210
ZDHHC13 ENSG00000214559 RHOBTB2-AS1 LRFN4 AC134772.1 GSTO1 ZBTB46 AC010333.3 LOC124904710 ENSG00000272721 ENSG00000257129 CD300LB SOBP TSLIG3C WFIKKN2 RNU6-1038P HLA-DPA1 AC002094.4 LINC01609 LINC02166 ENSG00000276897 ENSG00000267417 SEPTIN2 PRLR AL132796.1
RNU6-347P ENSG00000215237 PEAR1 BLTP2 GDI2 ENSG00000226212 ADGRL4 FOXL2NB NADK2 ATP5PDP1 CDC37L1-DT GOLGA8G LOC105378209 TP53I3 ATP1A1-AS1 GTF3C5 RMI1 ADRB2 CD109 IGFBP5 PRRC1 RNU6-411P AC008115.1 DKK2-AS2 GAS2
HRH4 MIR3174 SKI ENSG00000280247 RNU1-7P NFKBIZ ENSG00000270593 ENSG00000251298 RN7SKP273 AL450313.1 XTBD1 PFDN6 ENSG00000267500 GUCA2B AC104695.3 LINC01998 ENSG00000223012 SAA1 ENSG00000268849 CDC25A ENSG00000259171 RN7SKP232 AC016738.1 NDEL1 IER3IP1
MARK1 OR2W2P FHAD1-AS1 PPP1R42 ABCF1 ORAI3 CFAP65-AS1 RNU2-7P MAPK4 RPL19 TBX5-AS1 EVPL BUB1B HEY2-AS1 ISG15 ENSG00000259275 ZHX1 MARCHF8 ENSG00000255254 ENSG00000251584 NTF3 ENSG00000215094 INTS4 SENCR ATP5F1E
ENSG00000228002 AC026333.4 SPMIP4 DPEP2 ENSG00000224260 LOC100533643 EMC4 TARS3 MIR324 MPC1 RBKS LINC01629 GCA ARLNC1 DRG2 RPS13P4 TSSK6 SYCN MYMX ENSG00000201827 PPA2 ENSG00000235361 ENSG00000277565 VPS37B ENSG00000278773
GPAT4 AC013448.1 PHYHD1 ZNF799 TRPC6 MGST3 SNORD63B ENSG00000196295 AP3B2 LINC01192 SELENOH AL683887.1 ZFP37 ENSG00000220635 INVS ENSG00000226558 EPHA5-AS1 GLIDR CEP104 AP001360.1 ENSG00000245156 PEX14 METTL8 NUTM2B-AS1 AC011773.1
ID2 CENPO GAPDH AC002428.2 ARSJ AGAP3 ENSG00000235319 AC244517.12 POLI SPR PGBD2 ENSG00000243832 CISD2 AC096992.2 ZNF626 WASF2 NOS1 LOC101927822 LOC105370764 ENSG00000274481 ENSG00000253105 ENSG00000279379 SNAP91 LMNA ENSG00000270299
SNORA17B TMEM35B AXIN2 RNF126 CFAP65 SASS6 ENSG00000270313 ENSG00000257303 NPAS3 PSMG3 ENSG00000274985 KIF27 MYO5B LRRC4B VWA7 LOC105374171 TM4SF19-AS1 TUFT1 IGHD1-1 TTC14-DT ENSG00000253516 SNORD36C PTPRG ENSG00000272400 ENSG00000253549
RNU6-1128P CTSO AC004817.1 RPS29P23 COX6B1 E2F4 RNF214 MIR3139 DOK7 CCDC125 ANTXR2 DPH7 RNA5SP89 GNL3L TMED4 TYROBP GDPD2 PCDHB1-AS1 HDGF KITLG ENSG00000283295 APLF RNA5SP478 RFXAP KCNN4
RNA5SP201 ZWILCH AL360093.1 TMEM106A RPL37P1 CPAMD8 ENSG00000237301 NPL ENSG00000275944 VPS18 LOC391741 TNK1 ENSG00000267744 GFI1 CENPP TES TPRKB AL357093.1 ENSG00000272969 MRPS2 MTND5P42 CTSS SMPDL3A TSLIG3B NTAN1P1
KATNAL2 ENSG00000234108 FILIP1 RNU4-47P S100A4 IGFBP3 ALKBH8 AL161908.2 FAR2P2 RNY4P16 MON1A CHCHD7 AC005046.1 AC091185.1 ENSG00000269026 RNU6-89P GAPDHP62 IL12A-AS1 CUL5 RNA5SP61 AC079907.1 RPL32 GTF3C2-AS1 PPIE THBS2
LOC101927708 ENSG00000250672 RPSAP40 RNU6-899P AREG LOC101929657 ATG12 TMEM51-AS1 C9orf85 IGSF23 AC109460.4 RNU6-403P ENSG00000242292 PPIL1 AC109462.3 FIBP MPP3 TMEM11 GNA15-DT PROX1 ENSG00000278404 OBSCN-AS1 ENSG00000241990 TLR9 UTP11
FEM1AP3 TLCD3B TRAJ41 ENSG00000264813 RNA5SP305 MIR194-1 LDLR HDAC5 LOC105375344 PLA2G12B AP001595.1 PRSS54 KCNK12 CCDC74A NRXN3 SNRPCP11 DTX2P1-UPK3BP1-PMS2P11 PM20D1 LOC105377366 KDM2B AL669970.2 AC004839.2 RPS17 LINC01527 ZFYVE27
ENSG00000205361 ZC2HC1C ENSG00000258896 MEAK7 ELK4 ENSG00000259418 CDHR4 PPP1R13L KDELR3 ENSG00000275198 STT3A-AS1 PRPF18 MIR16-2 PRKRIP1 RNU6-685P RRP15 ENSG00000255517 ENSG00000224906 ENSG00000283403 AP000722.1 ENSG00000268282 NOM1 LOC101929268 KRT79 AC005537.1
RNU6-525P TBCB LRRC74B RPS29P10 RAPGEF5 ENSG00000283147 AP001120.1 RPL21P16 CXCR5 LINC02357 CCDC184 ENSG00000213964 ACVR1 RNU6-689P DEMA1 NTRAS PRKCB ZC3H8 ATXN2 RPL34-DT AC011498.3 SNORD3G ENSG00000254798 CNTROB ENSG00000267375
AC091027.2 ENSG00000235743 BRINP3-DT ENSG00000229786 MLC1 AL135902.2 RECQL5 SCYL1 LOC93429 LINC01132 WDR5B-DT VGLL4 MTMR9 RNU7-186P ENSG00000271264 SPMIP8 PPIF PLEKHH3 ITGA11 AC091493.1 JKAMP DRC11 RSRC2 ENSG00000271049 FSD1L
ENSG00000266904 BNIP3L LINC01016 FSCN2 LOC124900440 AP000355.1 FIGNL2 NGDN AC027449.1 ADRA1A ADAM3B ENSG00000274356 SYNPO STAT1 AL358472.3 CTF1 MMP24OS ENSG00000278963 MAPT PARN ENSG00000256717 PCAT19 ZNF8-ERVK3-1 NDUFB4P2 NFIB-AS1
AL451085.1 SRPRB LINC01600 RNA5SP212 AC087501.1 LINC01513 ENSG00000217776 AGPAT3 HM13 ENSG00000259353 AC121338.1 CLTC MLF1 SATB2 TPRN PCDH10-DT AL590822.1 AC116158.2 H3P42 PARP6 PDIA4 IGSF8 PRDX2 MIR581 NOX5
DNA2 SORBS2 VMAC MELTF AL355482.2 AC126178.1 ZIC5 DNAJA4-DT IKBKG ENSG00000225496 RANBP3-DT MROH7-TTC4 ENSG00000119812 MTRFR SEPTIN6 RNF212B ENSG00000237138 TRAJ27 LRRC3-DT PNMA6E KDM4B MAK16 GOLGA2P5 MIR659 SPRING1
ENSG00000277311 NNAT GRIN2C LRRC1 NDP AC006299.1 KCNG3 TMUB2 CTDSPL TRGV1 ENSG00000225579 RPL7AP32 SLC47A1P1 ENSG00000230312 CENPN SLC2A5 DNAJB5P1 LOC101929470 CCDC17 NGFR FRA10AC1 SHH CPAP ENSG00000266984 ATG13
OR51T1 RBMS3-AS1 AC241644.2 MILR1 ENSG00000257488 ENSG00000279098 AL049840.6 NUDT6 ENSG00000225762 ZNF274 CABP7 ENSG00000229276 TREX1 RNU6-62P LGALS12 LYPD6 AF111169.1 SYTL5 DLGAP4 AC245140.2 ITGA5 ENSG00000241499 ENSG00000224157 CZIB NICN1
USP46 ENSG00000227487 LINC00304 AL391422.3 PSMB6 PPP2R5D ENSG00000277653 AC090971.5 ENSG00000265136 ENSG00000264176 SEMA6B DTD1-AS1 LMTK3 SETBP1 ENSG00000268361 PIGH PRR29-AS1 ANKAR MIR297 ENSG00000280196 SH3PXD2A-AS1 INPP5D ALOX5 RPL13P WDR24
MRPL15 AC104506.1 AC096642.1 ENSG00000271173 AL135786.2 FOXF1 ANGPT4 RNU6-1105P AC008608.2 ENSG00000278572 RASGRP4 ARV1 FLT1P1 ENSG00000248019 LRG1 FMO6P ENSG00000229400 AC008764.5 SIGLEC8 SMG9 TTC12-DT RNA5SP194 SQSTM1 GCH1 C4orf33
TCF3 RNU6-10P TRARG1 CNIH3-AS2 AC133106.1 GIN1 RALA ERP29 ENSG00000228242 GGA3 LOC124900367 ZNF367 WDR48 MED12L FOXI3 ENSG00000236439 RPSAP46 AC007998.4 CLSTN3 C2CD2 ENSG00000259579 BEND3 ENSG00000215571 PRR5L NPAT
ARFGEF1 ENSG00000230731 RN7SL160P RGL2 VRK3 GATB MAN2B2 TMEFF1 ACTL6B TRAJ31 MUSK PSMA6P3 LOC102724700 H2AC15 ZNF473CR PC C13orf42 CCDC88B PRMT2 AC009283.1 RNU6-16P DDERMMAL SDCBP2-AS1 ADGRA2 CALM2
AC022819.1 ENSG00000236274 EIF4A2 TRMT2A ENSG00000279257 AC007879.3 AC128707.1 AQR ENSG00000274259 ANKRD36B ENSG00000224963 TRAPPC4 LOC124904048 RPS3AP47 BRPF3 RPL4P6 ENSG00000240359 PABIR3 KRT223P FOXD1 LDB1 ADCY8 SPHK2 MIR4776-2 ENSG00000271853
SFTPA1 AL513321.2 ZNF239 TSPYL5 ENSG00000250980 PCDHB2 WARS2 SPACA6 TSC22D1-AS1 MIR3202-1 UMPS DNAAF1 LOC100288416 MT-ND2 AC112236.2 MTND1P15 CLPSL1 ENSG00000272250 LINC01565 ARL6IP4 ENSG00000235635 RNU6-7 SRSF5 UBE3B RNVU1-23
LOC100421465 LINC01481 ZNF768 DIAPH1 UBIAD1 PARVB ENSG00000259712 ENSG00000224069 RANBP3L MAT2B CFAP77 CNNM3 IFNA6 ITGAM DHH ENSG00000235021 ENSG00000264066 RNU7-55P ENSG00000236636 AC087521.3 B3GNT5 TRAPPC2 AC068205.1 IL15RA TWF2
CLMP AC011509.2 ABT1 NETO2 MT-TF ENSG00000217862 SLC22A12 DIDO1 ENSG00000217372 TTC39C-AS1 HLA-L MYH9 TUBA1A DDX54 LINC02361 UBL4B RNU7-175P IARS2 LOC441887 AC080013.5 KDM5A PPM1N AC022537.1 AC048344.4 GGA1
PAMR1 ENSG00000279148 AC124067.4 ENSG00000258674 PTK6 ENSG00000253269 TRBJ2-2 TCEANC2 HMGA2 RNA5SP317 ENSG00000272884 ADCK5 ENSG00000213976 RAB28 LRRC36 PFKL SLC25A14 ENSG00000280368 RNA5SP158 GPR137 AC092265.1 GNAI1 ENSG00000274740 ENSG00000214646 CRIM1
MMP20 ENSG00000252290 MYB CCNT2 FAM187A ZNF688 FRRS1 LINC01392 ENSG00000266256 LINC01396 SLC39A14 GATM MIS12 GBF1 NPPB NR2F1-AS1 RPL36P11 CBX6 PHACTR2 AL031775.1 ZNF620 ZDHHC8BP TIMM23 PARP8 HSP90AA1
TRMT9B AC008991.1 ENSG00000254502 MYO1H COL8A1 RPS10 ENSG00000213014 CWF19L1 DENND5B ZNF519 KIRREL3-AS3 NUDT11 SVOP MIR7153 ENSG00000280128 ACTN1-DT PYCARD OR3A4P ZNF225-AS1 UBA3 IGHV3-63 TOR4A RAB3IL1 SRF BCL11B
ZC3H7A STKLD1 CD180 PTGIR RNU6-155P IRX6 EIF1AX ZNF222 PIERCE2 ZNF749 RPL38 LINC00632 TLL1 ENSG00000279447 LOC124901528 JUN OR10G2 ROCK1P1 IDNK AC019131.2 PNPLA6 PI4K2B ZNF212 CT55 ACP2
CTHRC1 AC015795.1 MAGEB1 ENSG00000260892 NIBAN2 MTREX DPH6 HEXA-AS1 ZNF668 CETN3 TTBK2 BX324167.2 CYP4B1 RNMT TMEM150A MRPS10 AL360012.1 LINC01849 RNU4ATAC13P NUP93 FNBP1L CLMN HSCB COMMD7 HOXA11
LOC102546299 LOC124903418 AC015813.1 HMOX1 MPZL2 KIZ AC026585.1 ZFHX3-AS1 AC010336.2 ASCL5 SLC60A1 ENSG00000264545 ENSG00000279266 TEX36 GRB7 THAP12 CDRT8 NOS1AP TIAM2 AC007114.2 ENSG00000163602 AL137071.1 ASB17 SH2D4A TEAD1
RBPMS RNPC3-DT ENSG00000283580 FBXW9 ENSG00000267532 AC007728.3 TBC1D21 TMPRSS15 CEP135 ENSG00000258503 AC064871.2 LINC00927 RN7SL605P AC009656.1 TNKS2 ARAP3 ENSG00000225216 ENSG00000213486 ENO3 ENSG00000237382 KIAA1143P2 TRBV6-8 ZFPM2 AC016152.1 LOC105373346
TRPV4 ENSG00000253760 FOXN1 AP005120.1 AC018552.2 MTND3P5 SPARCL1 ENSG00000278919 LOC401703 BRINP2 ENSG00000213148 LOC100286997 SEPTIN7 DUT-AS1 TMEM87A AC015802.3 CHAF1A ENSG00000266802 LDB3 DNALI1 WHAMM LINC01251 MIF4GD SNORD18A ENSG00000259675
UBXN6 ENSG00000262001 PLIN4 UFD1 ENSG00000253940 FGF11 MCM7 C12orf43 DSPP RPL19P3 F5 PCDH7 SAP30BP ENSG00000232983 MAHAC FGF5 STRN4 RAPGEF6 TMED10 ENSG00000276067 ENSG00000259440 U6 HSPBP1 ADD2 RAD54B
CLDN17 DEUP1 AC020928.2 GTF2IRD2B AL121890.5 CARD6 CKAP2 ENSG00000279865 AC087284.1 SKIL AC005005.3 RPL21P10 SSBP2 DEFB114 ASPHD1 SEPTIN9-DT LGALS4 SEPTIN11 RNA5SP486 AC138305.2 ENSG00000225960 DEK BBS10 NDUFS8 UVRAG
IL12RB1 RNA5SP192 RPSAP51 TERT KCTD10 AC008572.1 BLTP3A ENSG00000279179 PDZD11 SPACA3 CD48 AC110769.2 KCTD4 ENSG00000269505 MBP DAW1 AGBL4 NUBPL RPS3P2 LRRC59 TMEM14B IRF3 AL589765.2 ENSG00000272166 AL136982.3
TBC1D25 KLF2 VIT ST6GALNAC2 OR5W1P ENSG00000225730 RBCK1 P3H2 PALM2 MYCN RNU6-925P AC069234.2 PTS AC098868.1 IPCEF1 RNU6-864P AC087239.1 TRPS1 PMF1 AP000439.3 MIR5093 CARMIL3 CFAP69 AL358333.3 HACD4
ENSG00000260404 PCNA AC091488.1 FAM86EP SERINC2 ENSG00000229970 AC020905.1 AC004917.1 BRCA2 RNU6-878P OAS3 ENSG00000259318 STRA8 NUAK2 CAMK1 ENSG00000255992 ENSG00000233868 HSPA2-AS1 PSMD10 ENSG00000249838 AVIL PACSIN1 GSTA3 ENSG00000228903 SRP54
TMSB10 ENSG00000263050 CSF1 IGLV1-51 TUSC1 TMEM30CP PMVK NAPEPLD LOC100422519 MIR876 ZNF627 ANKRD24 ENSG00000240328 PGP PRKRA SLC39A13 PDCD6IP SLC35G1 FUCA2 DPAGT1 HABP4 MMUT TRMT10A AHNAK2 OGFOD1
MORN4 NR2E1 IFIT1 ENSG00000238094 AC134508.1 PERP ENSG00000279283 RNU6-348P ENSG00000253067 ENSG00000269469 CDT1 ENSG00000268614 ENSG00000268858 LURAP1L IL22RA2 TNS4 MED15P9 PRIMPOL ARRDC4 LINC03013 SEMA6A CDPF1 AC106822.1 RXYLT1-AS1 MIR597
ZNF184 TCERG1 GIMAP1-GIMAP5 PRSS22 SYT16 PCSK7 AL031710.2 MYCBP2-AS1 ITIH4 TENM4-AS1 AC005323.1 SMC4 ENSG00000231593 PSD3 FCRLB ENSG00000272967 AMT TNRC18 FGD2 ARFGAP2 ITPK1 AFAP1L2 MLYCD AC009090.3 ABCB9
MTMR7 RN7SKP219 NR2F2 MPPE1 AC087222.1 TPP1 ENSG00000250770 VPS33A AL355303.1 TRIR RNVU1-2A RN7SL138P ZNF737 LOC105375977 PBX2 FBXW10B MRPS9-AS1 UNC45B CILK1 CELF2 CD27-AS1 ENSG00000259467 TMT1B RERG AC069234.3
IFIT3 ENSG00000259347 MFSD1 ENSG00000249996 PTPRN2 CAP1P2 PPM1D ENSG00000241334 RNU6-952P AL355990.2 FAU NEK1 AL136360.2 LNP1 RAB32 ENSG00000235924 AC008121.2 GH1 RPL21P21 RNU6-168P SQLE-DT OR13Z1P MIR153-1 RPL37A PRSS46P
ENSG00000250519 ENSG00000235763 AL450003.1 CAD SRGAP2B PYDC1 ANKH RTCA OLR1 STX5-DT ENSG00000283467 A2ML1 CST7 ENSG00000230665 RTN3 TCP1 PDE4C AL360169.2 C3orf38 CASP1 KAAG1 ENSG00000269181 RNA5SP499 SLC22A6 RGS2
SLC9C2 HIF1AN RNU4-73P AC100835.1 ENSG00000280234 KDM5C ERH ZSCAN21 NFATC3 IFFO2 SNORD14C DTNBP1 NDUFV1 MYO16-AS1 AC044839.3 ENSG00000273876 LELP1 GIMAP8 XPNPEP2 WDR73 AC008632.1 FBXO32 ARAP2 RSPH14 LINC01247
SNX29 AKT3 SNUPN EPB41L4A PDE3A AC100791.3 LOC100420642 AC002472.1 PRKD2 PRIM2 RGR SUCLA2-AS1 AC010261.1 LINC01381 NT5C2 AC006967.2 ENSG00000271200 AC068418.1 EIF2B2 ENSG00000270996 ACAA2P1 ENSG00000280371 IGLV7-46 C1orf53 ENSG00000258376
ENSG00000116957 ENSG00000220291 KRTAP2-4 ENSG00000233117 RN7SKP278 DNAJB7 RNU6-920P LINC01152 ENSG00000214178 PLA2G4E-AS1 MTND6P18 NKAIN3 CDC25C ENSG00000225386 EXPH5 SLC17A1 COPS5P2 YJEFN3 ENSG00000256650 AC092674.1 ENSG00000269514 CNIH1 ENSG00000231208 MTA3 CORO2B
GRIN2A AC068205.2 LINC01391 CARNMT1 ENSG00000269859 LOC105377329 BCL2L14 AC003043.1 PAN2 AC016229.1 MT-CYB LOC124902534 AMN1 ENSG00000226942 MIA3 MYBPC1 SNORD34 ITLN1 SEPHS1P6 RNU7-6P AC011595.2 MIR5684 AC108751.4 PHLDA1 AGAP2-AS1
TTC39DP ENSG00000255182 ENSG00000259265 DHCR7 ENSG00000226970 PPP1R10 ENSG00000274760 SNORA81 BX649601.1 DTNB PITRM1 ENSG00000270244 AC022929.2 WDR93 RN7SL239P ENSG00000254944 ABHD3 TMEM68 AC007620.2 SAT2 KCNA2 RNU6-202P AIG1P1 ENSG00000253217 KYAT1
MED24 CARD14 STIMATE-MUSTN1 TAOK2 MAMLD1 NDUFB6 CPED1 MED17 ENSG00000279453 RPL21P87 HMGCS2 TUBBP11 CRABP2 DNAJC16 AC027243.1 MIR4716 ENSG00000267305 CEP43 TGM1 RNU6-237P AC131956.2 ENSG00000188850 AC096677.2 LOC100130620 CYSTM1
PLEKHG5 AC005529.1 SRP9 ENSG00000177173 SLC75A1 ENSG00000230661 PGM1 KLK4 MIR4669 ENSG00000256353 BEST1 ENSG00000216378 TEF TAF6L SSC5D GPR162 SLCO1B3 PAFAH1B2P2 RNF113A ENSG00000214657 PSG2 CRIM1-DT AC078852.2 TM4SF1-AS1 MGP
ITGAE NFX1 TRIM34 ZNF260 LOC124900886 PYROXD2 CCDC80 ENSG00000248101 ZNF383 MRFAP1L1 LINC00158 GPC1-AS1 RBM5 ENSG00000216324 YEATS4 GTF3C2-AS2 AC253576.2 NDRG1 ENSG00000279798 ENSG00000248343 AP001363.2 RFC3 RNU6-1149P PTPN13 MKLN1
C1QTNF12 CFLAR FAM107A PROM1 CALHM3 RPS6P9 ENSG00000230614 ZSCAN12 PIK3R3 AP000894.4 ARLN ENSG00000230821 KLHL24 SNORA70E AP000753.1 BLOC1S6 EEIG2 ENSG00000236085 ADARB2-AS1 CNDP2 AC073957.1 ENSG00000278991 ATP23 MIR1229 BAG3
KCTD7 OR5M1 RPL37P5 SLC12A9 ENSG00000242209 TEX38 SEMA3D RNF39 SNORA63B ACBD4 BHLHE40 ATP11A SPTAN1 IGLV2-18 DYNLRB1 LINC00415 APP-DT ENSG00000277922 MAS1LP1 AL358072.1 AMPD3 ENSG00000273433 GAS1 CYTIP CLDN7
CNOT6L LYPD2 KCNJ11 RNF31 OR7E94P BHLHE40-AS1 DPY19L2P4 AC012368.2 CNN1 LOC105375483 ACOT8 ENSG00000277081 ENSG00000233357 TUBGCP3 LGMN CARD10 ENSG00000239569 AC009812.1 AC063948.1 UNC119B TMEM203 MAFA-AS1 XIST GDAP1L1 OSBPL9P3
HTRA4 AL035701.1 TLE1 C1orf226 RAB4B DOCK9 ENSG00000226864 TIMM21 ROCK2 MIR1294 KBTBD6-DT EFCAB6-DT ENSG00000219608 CD34 HSD17B1P1 UBALD2 ENSG00000235945 LOC100996437 CEP57L1 MIR8053 AC007688.3 ENSG00000237205 ENSG00000234688 ERCC1 MAOA
PLD2 LINC01679 HECTD1 CAPN10-DT HAAO MRPS21P5 MIOS AL049796.1 EIF4EBP1 ZBTB47 LYRM1 TRAV17 RPS15AP3 ENSG00000250564 C1GALT1C1L CACNB3 ENSG00000273948 AL157831.2 CRMP1 ENSG00000271215 CMC1 ENSG00000250031 TMEM63B ENSG00000251244 ENSG00000233720

Factor: PPARG (peroxisome proliferator activated receptor gamma)
